positive regulation of neuron differentiation (GO:0045666)
Homo sapiens, miEAA, GO Annotations mature

microRNAs (3):
- hsa-miR-137-3p
- hsa-miR-146a-5p
- hsa-miR-511-5p
